GO term: positive regulation of meiotic cell cycle process involved in oocyte maturation
Species: Bos taurus
Database: Gene Ontology annotations
Description: Any process that activates or increases the frequency, rate or extent of meiotic cell cycle process involved in oocyte maturation.
Identifier: GO:1904146
Synonyms: up regulation of meiotic cell cycle process involved in oocyte maturation; up-regulation of meiotic cell cycle process involved in oocyte maturation; upregulation of meiotic cell cycle process involved in oocyte maturation
Parent terms: is a positive regulation of meiotic cell cycle; is a positive regulation of cell cycle process; is a regulation of meiotic cell cycle process involved in oocyte maturation
Regulates: positively regulates meiotic cell cycle process involved in oocyte maturation
Aspect: biological process
Evidence codes: IMP mutant phenotype

Genes annotated directly (2):
- LOC100126230 (JY-1): involved in, IMP PMID:24501174
- PTGS2 (prostaglandin-endoperoxide synthase 2): involved in, IMP PMID:21293029
